Organism: Rattus norvegicus
Source: Gene Ontology annotations
Aspect: molecular function
Evidence codes: IEA electronic annotation; ISO sequence orthology

Genes annotated directly (3):
- Cradd: enables, IEA; ISO
- Ripk1 (receptor interacting serine/threonine kinase 1): enables, IEA; ISO
- Tradd: enables, ISO

Further genes annotated to more specific terms (6):
Bax, Bcl2, Bcl2l1, Irgm, Mcl1, Rack1

GO term: death domain binding
Binding to a death domain of a protein. The death domain (DD) is a homotypic protein interaction module composed of a bundle of six alpha-helices. DD bind each other forming oligomers. Some DD-containing proteins are involved in the regulation of apoptosis and inflammation through their activation of caspases and NF-kappaB.
Identifier: GO:0070513
Parent terms: is a protein domain specific binding
Child terms with annotated genes: BH3 domain binding (6)
